Organism: Homo sapiens
Source: Harmonizome dataset NURSA Protein Complexes
Set type: protein complex
Association: protein-protein complex associations by identification of protein in complex recovered using IP-MS
Measurement: protein complex by immuno-precipitation followed by mass spectrometry

Genes (132):
ACTB ACTC1 ACTL6A AHNAK ALYREF ANXA2 API5 BABAM1 BABAM2 BRCC3 C12orf57 C4B CALM3 CAMK2A CBX3 CCAR1 CCAR2 CCT2 CEP170 CLASP1 CNOT1 CNOT7 COPZ1 DAB2 DCD
DDX19A DDX5 DNAH8 DNM2 EEF1A1 EEF1A2 EPPK1 GCN1 GTF2I H1-3 H2BC10 HCFC1 HDAC1 HDAC2 HNRNPA1 HNRNPC HNRNPF HNRNPK HNRNPM HNRNPR HNRNPU HSP90AB1 HSPA1B HSPA1L HSPA5
HSPA6 HSPA8 HSPB1 ILF2 ILF3 KIF23 KIF2C KIFC3 KLF5 KPNA2 KPNB1 LAS1L LMNA LSM2 MAGED2 MATR3 MRGBP MSH2 NIBAN2 NUMA1 NUP153 PARP1 PCBP1 PCBP2 PDE7A
PFKP PLOD3 PSME3 PTBP1 PUF60 RAVER1 RBBP4 RBM25 RCN1 RFC2 RFC3 RFC4 RIF1 RPL11 RPL7 RPLP0 RPLP1 RPLP2 RPS13 RPS15A RPS2 RPS27A RPS4X RRP1B RUVBL2
S100A9 SEPTIN2 SEPTIN9 SFPQ SNRPA1 SNRPD3 SNRPE SP1 SQSTM1 SRGAP2 SRP14 TARDBP TMPO TPR TRIM28 TUBA1B TUBA3E TUBB TUBB4B TUBB6 U2AF2 UBR5 UIMC1 VIM WDR62
WDR82 WIZ WRNIP1 YEATS2 YWHAG ZBTB39 ZNF148

Set: BL4464 (CEP170)
